Organism: Homo sapiens
Source: Probes & Drugs

Targets (4):
- CNR1 (cannabinoid receptor 1): biochemical pActivity 8.24
- CNR2 (cannabinoid receptor 2): biochemical pActivity 5.64
- GSP2: biochemical pActivity 5.64
- RAN (RAN, member RAS oncogene family): biochemical pActivity 8.24

Compound: PD092462
